Organism: Homo sapiens
Source: Enrichr library Jensen COMPARTMENTS
Set type: proteins located in a subcellular compartment
Resource: http://compartments.jensenlab.org/

Genes (101):
ADIRF ATG4C BRSK2 CA6 CALCA CALCB CCAR1 CD209 CD274 CD80 CD86 CD8A CEP70 CFB CFH CIB1 CINP CMAHP CMAS CNTN3 COMT CORT CPQ DAND5 DGCR8
DHDDS DPM1 DRD4 DUS2 EHD1 EHMT1 ELF3 EPHA2 EPHB2 FES FGF7 FLVCR2 FOXP3 FUT2 GAS6 GFM1 GGT1 GGT2P GLI3 GOLGB1 HAS1 HDC HLA-DPB1 HLA-DQA1 HTR1D
IDH1 IDH2 IER3IP1 IL10 INPPL1 ITGAE ITGAM ITLN1 LACTB LALBA LARS1 LMNA LTBP3 MAGED2 MMP8 MT-TC MTHFD1 MTRR NCS1 PHF12 PIWIL1 PIWIL4 POLH POLR2A PRLR
PROS1 PYDC1 RAB3IL1 RBM8A RHOJ RNH1 RPS19 S100G SCLY SDC1 SELENOH SETD2 SHMT1 SIGLEC1 SIL1 SLC16A8 SLC26A5 SNORD63 SYMPK TBATA TCERG1 TCFL5 THUMPD1 UBC UBD
UIMC1

Set: Rhino-Deadlock-Cutoff Complex
